GO term: regulation of cellular response to growth factor stimulus
Species: Homo sapiens
Database: Gene Ontology annotations
Description: Any process that modulates the rate, frequency, or extent of a change in state or activity of a cell (in terms of movement, secretion, enzyme production, gene expression, etc.) as a result of a growth factor stimulus.
Identifier: GO:0090287
Parent terms: is a regulation of response to stimulus
Regulates: regulates cellular response to growth factor stimulus
Child terms with annotated genes: regulation of BMP signaling pathway (105); regulation of vascular endothelial growth factor receptor signaling pathway (32); regulation of fibroblast growth factor receptor signaling pathway (29); regulation of neurotrophin TRK receptor signaling pathway (8); negative regulation of cellular response to growth factor stimulus (119); regulation of cellular response to vascular endothelial growth factor stimulus (36); regulation of cellular response to transforming growth factor beta stimulus (167); regulation of cell chemotaxis to fibroblast growth factor (10); regulation of cellular response to hepatocyte growth factor stimulus (2)
Aspect: biological process
Further genes annotated only to more specific terms: 332
Evidence codes: IEA electronic annotation; IMP mutant phenotype

Genes annotated directly (2):
- INTS9 (integrator complex subunit 9): involved in, IEA
- DMD (dystrophin): involved in, IMP PMID:15149856; IEA
